Disease: Death
Species: Homo sapiens
Database: Comparative Toxicogenomics Database
Identifier: MESH:D003643

Therapeutic target genes (2):
- BCHE (butyrylcholinesterase): PMID 18597747
- APOA1 (apolipoprotein A1): PMID 20972769

Marker or mechanism genes (13):
- CTL-1: PMID 25204677
- PRDX-2: PMID 25204677
- PRDX-3: PMID 25204677
- LEC-10: PMID 25204677
- FBXA-78: PMID 25204677
- SPE-49: PMID 25204677
- Y60A9.1: PMID 25204677
- T07E3.4: PMID 25204677
- DAF-16: PMID 26796881
- F44D12.6: PMID 25204677
- C47E8.3: PMID 25204677
- SPP-20: PMID 25204677
- CTL-2: PMID 25204677
